CTD-3074O7.5
Homo sapiens, miEAA, NPInter mature

microRNAs (11):
- hsa-miR-3129-5p
- hsa-miR-199a-5p
- hsa-miR-199b-5p
- hsa-miR-376b-3p
- hsa-miR-144-3p
- hsa-miR-103a-2-5p
- hsa-miR-376a-3p
- hsa-miR-582-3p
- hsa-miR-216a-3p
- hsa-miR-670-5p
- hsa-miR-3681-3p
